# PR-DUB complex (GO:0035517)

Organism: Mus musculus
Source: miEAA, GO Annotations indirect mature

microRNAs (48):
- mmu-miR-100-5p
- mmu-miR-105
- mmu-miR-129-5p
- mmu-miR-149-5p
- mmu-miR-150-5p
- mmu-miR-1896
- mmu-miR-1983
- mmu-miR-19b-3p
- mmu-miR-291a-3p
- mmu-miR-291a-5p
- mmu-miR-291b-5p
- mmu-miR-294-3p
- mmu-miR-295-3p
- mmu-miR-301b-3p
- mmu-miR-302a-3p
- mmu-miR-302b-3p
- mmu-miR-302d-3p
- mmu-miR-3064-5p
- mmu-miR-3085-3p
- mmu-miR-3087-3p
- mmu-miR-3098-5p
- mmu-miR-3110-5p
- mmu-miR-324-3p
- mmu-miR-329-3p
- mmu-miR-33-5p
- mmu-miR-3470b
- mmu-miR-3473c
- mmu-miR-3473d
- mmu-miR-362-3p
- mmu-miR-412-3p
- mmu-miR-466d-5p
- mmu-miR-466i-5p
- mmu-miR-466k
- mmu-miR-466l-5p
- mmu-miR-466n-5p
- mmu-miR-490-3p
- mmu-miR-5125
- mmu-miR-5127
- mmu-miR-541-5p
- mmu-miR-568
- mmu-miR-669d-5p
- mmu-miR-674-5p
- mmu-miR-703
- mmu-miR-760-3p
- mmu-miR-883a-5p
- mmu-miR-9-5p
- mmu-miR-99a-5p
- mmu-miR-99b-5p
